# RIBOCICLIB

Organism: Homo sapiens
Source: Enrichr library DGIdb Drug Targets 2024
Set type: protein targets of a drug or compound
Resource: https://dgidb.org/

Genes (14):
ALK, BRAF, CCND1, CDK4, CDK6, CDKN2A, ERBB2, ESR1, JAK2, NRAS, PGR, PIK3CA, PTEN, RB1
